GO term: Hsp90 protein binding
Species: Sus scrofa
Database: Gene Ontology annotations
Description: Binding to Hsp90 proteins, any of a group of heat shock proteins around 90kDa in size.
Identifier: GO:0051879
Synonyms: Hsp90 binding; Hsp90 class protein binding
Parent terms: is a heat shock protein binding
Aspect: molecular function
Evidence codes: IBA biological aspect of ancestor; IEA electronic annotation; ISS sequence or structural similarity

Genes annotated directly (5):
- CYP2E1 (cytochrome P450 family 2 subfamily E member 1): enables, IEA; ISS
- PTGES3 (prostaglandin E synthase 3): enables, IEA; IBA
- PTGES3L (prostaglandin E synthase 3 like): enables, IEA; IBA
- TTC4 (tetratricopeptide repeat domain 4): enables, IEA; IBA
- UNC45B (unc-45 myosin chaperone B): enables, IBA

Genes annotated directly: enables, IEA (22):
- USP19 (ubiquitin specific peptidase 19)
- ERN1 (endoplasmic reticulum to nucleus signaling 1)
- NPAS2 (neuronal PAS domain protein 2)
- STUB1 (STIP1 homology and U-box containing protein 1)
- NUP62 (nucleoporin 62)
- HDAC6 (histone deacetylase 6)
- PPP5C (protein phosphatase 5 catalytic subunit)
- TSC2 (TSC complex subunit 2)
- PPID (peptidylprolyl isomerase D)
- GBP1 (guanylate binding protein 1)
- CDC37 (cell division cycle 37, HSP90 cochaperone)
- KPNB1 (karyopherin subunit beta 1)
- AHSA1 (activator of HSP90 ATPase activity 1)
- NR3C1 (nuclear receptor subfamily 3 group C member 1)
- SLC12A2 (solute carrier family 12 member 2)
- TSC1 (TSC complex subunit 1)
- CHORDC1 (cysteine and histidine rich domain containing 1)
- HSF1 (heat shock transcription factor 1)
- AHR (aryl hydrocarbon receptor)
- CD24
- KSR1 (kinase suppressor of ras 1)
- HIF1A (hypoxia inducible factor 1 subunit alpha)

Genes annotated directly: enables, IBA; IEA (6):
- FKBP6 (FKBP prolyl isomerase family member 6 (inactive))
- PACRG (parkin coregulated)
- PPEF2 (protein phosphatase with EF-hand domain 2)
- STIP1 (stress induced phosphoprotein 1)
- TELO2 (telomere maintenance 2)
- UNC45A (unc-45 myosin chaperone A)
